Organism: Homo sapiens
Source: singleCellBase
Tissue: Brain

Markers, PMID 32976764 (1):
REELIN

Markers, PMID 32976764 (1):
TBR1

Markers, PMID 32415072 (4):
DDC, PBX1, PITX3, TH

Markers, PMID 32961143 (13):
- LGE
- MAP2 (microtubule associated protein 2)
- SLIT2 (slit guidance ligand 2)
- KCNN3 (potassium calcium-activated channel subfamily N member 3)
- TUBB2B (tubulin beta 2B class IIb)
- LMO1 (LIM domain only 1)
- LEF1 (lymphoid enhancer binding factor 1)
- PACRG (parkin coregulated)
- PPP2R2B (protein phosphatase 2 regulatory subunit Bbeta)
- CACNA1D (calcium voltage-gated channel subunit alpha1 D)
- SNAP25 (synaptosome associated protein 25)
- RSPO2 (R-spondin 2)
- MTA2 (metastasis associated 1 family member 2)

Markers, PMID 31619793 (3):
- THY1 (Thy-1 cell surface antigen)
- SLC17A7 (solute carrier family 17 member 7)
- TBR1 (T-box brain transcription factor 1)

Markers, PMID 31619793 (3):
GAD1, GAD2, SLC32A1

Markers, PMID 28757360 (2):
BCL11B, NEUROD6

Markers, PMID 28757360 (1):
GAD1

Markers, PMID 28757360 (2):
NKX2-1 DLX6

Markers, PMID 28757360 (1):
LHX1

Markers, PMID 28757360 (3):
STMN2 DCX GAP43

Markers, PMID 29856954 (1):
BCL11B

Markers, PMID 29888333 (12):
CHAT, DCC, GAP43, ISL1, LHX1, LHX3, MAPT, MNX1, ONECUT1, ONECUT2, SLC18A3, SYP

Markers, PMID 30089906 (1):
SLC17A7

Markers, PMID 30271673 (6):
GRIN1, GRIN2A, GRIN2B, SATB2, SLC17A6, SLC17A7

Markers, PMID 30271673 (6):
DLX2, DLX5, DLX6, GAD1, GAD2, SLC32A1

Markers, PMID 31607568 (2):
ENO2, ST18

Markers, PMID 32526163 (5):
HES1, NES, NEUROD2, SLC17A7, VIM

Markers, PMID 31168097 (1):
- MAP2 (microtubule associated protein 2)

Markers, PMID 31042697 (3):
- SLC17A7 (solute carrier family 17 member 7)
- CAMK2A (calcium/calmodulin dependent protein kinase II alpha)
- NRGN (neurogranin)

Markers, PMID 31042697 (3):
CAMK2A, NRGN, SLC17A7

Markers, PMID 31042697 (2):
GAD1, GAD2

Markers, PMID 31042697 (2):
- GAD1 (glutamate decarboxylase 1)
- GAD2 (glutamate decarboxylase 2)

Markers, PMID 31042697 (3):
GRIN1, SNAP25, SYT1

Markers, PMID 31042697 (3):
SNAP25, GRIN1, SYT1

Markers, PMID 31097668 (2):
NRGN, THY1

Markers, PMID 31168097 (2):
SATB2 BCL11B

Markers, PMID 31315641 (2):
DIAPH3, LDB2

Markers, PMID 31315641 (1):
- NHLH1 (nescient helix-loop-helix 1)

Markers, PMID 31316211 (1):
SLC17A7

Markers, PMID 31316211 (1):
GAD2

Markers, PMID 31399126 (14):
CNR1 DLX6-AS1 GABRA1 GABRB2 GAD1 RELN RTN1 SCG2 SCN2A SNAP25 STMN2 SYT1 UCHL1 VSNL1

Markers, PMID 31399126 (14):
CNR1 DLX6-AS1 GABRA1 GABRB2 GAD1 RELN RTN1 SCG2 SCN2A SNAP25 STMN2 SYT1 UCHL1 VSNL1

Markers, PMID 31399126 (14):
CNR1, DLX6-AS1, GABRA1, GABRB2, GAD1, RELN, RTN1, SCG2, SCN2A, SNAP25, STMN2, SYT1, UCHL1, VSNL1

Markers, PMID 31399126 (14):
CNR1, DLX6-AS1, GABRA1, GABRB2, GAD1, RELN, RTN1, SCG2, SCN2A, SNAP25, STMN2, SYT1, UCHL1, VSNL1

Markers, PMID 31399126 (14):
GABRA1, SNAP25, GAD1, RTN1, GABRB2, DLX6-AS1, STMN2, SCG2, SYT1, RELN, CNR1, UCHL1, SCN2A, VSNL1

Markers, PMID 31399126 (14):
- CNR1 (cannabinoid receptor 1)
- DLX6-AS1 (DLX6 antisense RNA 1)
- GABRA1 (gamma-aminobutyric acid type A receptor subunit alpha1)
- GABRB2 (gamma-aminobutyric acid type A receptor subunit beta2)
- GAD1 (glutamate decarboxylase 1)
- RELN (reelin)
- RTN1 (reticulon 1)
- SCG2 (secretogranin II)
- SCN2A (sodium voltage-gated channel alpha subunit 2)
- SNAP25 (synaptosome associated protein 25)
- STMN2 (stathmin 2)
- SYT1 (synaptotagmin 1)
- UCHL1 (ubiquitin C-terminal hydrolase L1)
- VSNL1 (visinin like 1)

Markers, PMID 31399126 (14):
CNR1 DLX6-AS1 GABRA1 GABRB2 GAD1 RELN RTN1 SCG2 SCN2A SNAP25 STMN2 SYT1 UCHL1 VSNL1

Markers, PMID 31399126 (14):
GAD1 RELN GABRA1 SNAP25 SCN2A VSNL1 SCG2 SYT1 STMN2 CNR1 UCHL1 RTN1 DLX6-AS1 GABRB2

Markers, PMID 31399126 (14):
CNR1, DLX6-AS1, GABRA1, GABRB2, GAD1, RELN, RTN1, SCG2, SCN2A, SNAP25, STMN2, SYT1, UCHL1, VSNL1

Markers, PMID 31554641 (2):
ASCL1, OLIG2

Markers, PMID 31607568 (2):
- DCX (doublecortin)
- STMN2 (stathmin 2)

Markers, PMID 31619793 (38):
- IGFBP5 (insulin like growth factor binding protein 5)
- CSRP2 (cysteine and glycine rich protein 2)
- FOXG1 (forkhead box G1)
- SNCA (synuclein alpha)
- NRN1 (neuritin 1)
- THRA (thyroid hormone receptor alpha)
- RTN1 (reticulon 1)
- GRIA2 (glutamate ionotropic receptor AMPA type subunit 2)
- BCHE (butyrylcholinesterase)
- NFIA (nuclear factor I A)
- RAB3A (RAB3A, member RAS oncogene family)
- PDE1A (phosphodiesterase 1A)
- GPM6A (glycoprotein M6A)
- STMN2 (stathmin 2)
- CNTP2
- GAP43 (growth associated protein 43)
- AUTS2 (activator of transcription and developmental regulator AUTS2)
- SSTR2 (somatostatin receptor 2)
- PPP2R2B (protein phosphatase 2 regulatory subunit Bbeta)
- OLFM1 (olfactomedin 1)
- BHLHE22 (basic helix-loop-helix family member e22)
- ZB
- CAMKV (CaM kinase like vesicle associated)
- ENC1 (ectodermal-neural cortex 1)
- SOX11 (SRY-box transcription factor 11)
- NEUROD6 (neuronal differentiation 6)
- THSD7A (thrombospondin type 1 domain containing 7A)
- JUN (Jun proto-oncogene, AP-1 transcription factor subunit)
- NEUROD2 (neuronal differentiation 2)
- SP25
- SLA (Src like adaptor)
- NELL2 (neural EGFL like 2)
- MAP1B (microtubule associated protein 1B)
- SOX5 (SRY-box transcription factor 5)
- NFIB (nuclear factor I B)
- BCL11A (BCL11 transcription factor A)
- SYT1 (synaptotagmin 1)
- CPE (carboxypeptidase E)

Markers, PMID 31619793 (37):
CAMKV, CELF4, CNTP2, CPE, CSRP2, CYRIA, FEZF2, FXYD6, GAP43, GPM6A, GPR22, GRIA2, ID2, IGFBP5, KHDRBS3, LMO3, LY6H, MAP1B, MAPT, MEF2C, NECAB1, NEGR1, NELL2, NEUROD2, NEUROD6,
NFIB, NSG2, PDE1A, RTN1, RUNX1T1, SNCA, SOX5, SP25, SYT1, TBR1, THSD7A, VSTM2A

Markers, PMID 31619793 (35):
- ACTG1 (actin gamma 1)
- DMRTA2 (DMRT like family A2)
- ELAVL2 (ELAV like RNA binding protein 2)
- ELAVL4 (ELAV like RNA binding protein 4)
- EMX1 (empty spiracles homeobox 1)
- ENC1 (ectodermal-neural cortex 1)
- EOMES (eomesodermin)
- GADD45G (growth arrest and DNA damage inducible gamma)
- HES6 (hes family bHLH transcription factor 6)
- HPCAL1 (hippocalcin like 1)
- KLHL35 (kelch like family member 35)
- LHX2 (LIM homeobox 2)
- MARCKS (myristoylated alanine rich protein kinase C substrate)
- MFA
- MFNG (MFNG O-fucosylpeptide 3-beta-N-acetylglucosaminyltransferase)
- NEUROD1 (neuronal differentiation 1)
- NEUROD6 (neuronal differentiation 6)
- NEUROG1 (neurogenin 1)
- NEUROG2 (neurogenin 2)
- NFIA (nuclear factor I A)
- NFIB (nuclear factor I B)
- NHLH1 (nescient helix-loop-helix 1)
- PHLDA1 (pleckstrin homology like domain family A member 1)
- PPP1R17 (protein phosphatase 1 regulatory subunit 17)
- PRDX1 (peroxiredoxin 1)
- RCOR2 (REST corepressor 2)
- RGS16 (regulator of G protein signaling 16)
- RPS11 (ribosomal protein S11)
- SLCO5A1 (solute carrier organic anion transporter family member 5A1)
- SOX11 (SRY-box transcription factor 11)
- SSTR2 (somatostatin receptor 2)
- TAC3 (tachykinin precursor 3)
- TAGLN3 (transgelin 3)
- TCF4 (transcription factor 4)
- TMSB4X (thymosin beta 4 X-linked)

Markers, PMID 31619793 (36):
- DLX6-AS1 (DLX6 antisense RNA 1)
- ARPP21 (cAMP regulated phosphoprotein 21)
- ZFHX3 (zinc finger homeobox 3)
- RUNX1T1 (RUNX1 partner transcriptional co-repressor 1)
- MPPED2 (metallophosphoesterase domain containing 2)
- RBFOX1 (RNA binding fox-1 homolog 1)
- MALAT1 (metastasis associated lung adenocarcinoma transcript 1)
- DAAM1 (dishevelled associated activator of morphogenesis 1)
- ETFB (electron transfer flavoprotein subunit beta)
- RBFOX2 (RNA binding fox-1 homolog 2)
- ZNF503 (zinc finger protein 503)
- CELF4 (CUGBP Elav-like family member 4)
- PCSK1N (proprotein convertase subtilisin/kexin type 1 inhibitor)
- DLX5 (distal-less homeobox 5)
- SIX3 (SIX homeobox 3)
- SLC32A1 (solute carrier family 32 member 1)
- APLP1 (amyloid beta precursor like protein 1)
- RTN1 (reticulon 1)
- DCX (doublecortin)
- TUBB2A (tubulin beta 2A class IIa)
- GRIA2 (glutamate ionotropic receptor AMPA type subunit 2)
- SP9 (Sp9 transcription factor)
- NSG2 (neuronal vesicle trafficking associated 2)
- PBX3 (PBX homeobox 3)
- AC004158.3
- SOX4 (SRY-box transcription factor 4)
- AT
- MAPT (microtubule associated protein tau)
- VAMP2 (vesicle associated membrane protein 2)
- STMN4 (stathmin 4)
- ZFHX4 (zinc finger homeobox 4)
- SYT1 (synaptotagmin 1)
- AKAP9 (A-kinase anchoring protein 9)
- BLCAP (BLCAP apoptosis inducing factor)
- MEIS2 (Meis homeobox 2)
- STMN2 (stathmin 2)

Markers, PMID 31619793 (38):
MALAT1, ANKRD12, TOMM7, MIF, DLX6, STMN2, H3-3B, VAMP2, DLX5, FAU, IGFBP2, EIF1, SLC32A1, RPL38, BNIP3L, DLX6-AS1, RTN1, SP9, GAD2, TTC3, PGK1, DLX2, ALDOA, GAD1, BNIP3,
SEC61G, CCNI, CXCR4, TMSB10, MIR9-1HG, BTG1, DCX, TER, DLX1, ENO1, SOX4, WSB1, CCDC88A

Markers, PMID 31619793 (37):
- ARX (aristaless related homeobox)
- BTG1 (BTG anti-proliferation factor 1)
- CALB2 (calbindin 2)
- CAMK2N1 (calcium/calmodulin dependent protein kinase II inhibitor 1)
- CCDC88A (coiled-coil and HOOK domain protein 88A)
- CXCR4 (C-X-C motif chemokine receptor 4)
- DCX (doublecortin)
- DLX1 (distal-less homeobox 1)
- DLX2 (distal-less homeobox 2)
- DLX5 (distal-less homeobox 5)
- DLX6-AS1 (DLX6 antisense RNA 1)
- ERBB4 (erb-b2 receptor tyrosine kinase 4)
- FAM6
- GAD1 (glutamate decarboxylase 1)
- GAD2 (glutamate decarboxylase 2)
- MLLT11 (MLLT11 transcription factor 7 cofactor)
- MTSS1 (MTSS I-BAR domain containing 1)
- PDE4DIP (phosphodiesterase 4D interacting protein)
- PDZRN3 (PDZ domain containing ring finger 3)
- PLS3 (plastin 3)
- PRKX (protein kinase cAMP-dependent X-linked catalytic subunit)
- RND3 (Rho family GTPase 3)
- RTN1 (reticulon 1)
- SCGN (secretagogin, EF-hand calcium binding protein)
- SHTN1 (shootin 1)
- SLC32A1 (solute carrier family 32 member 1)
- SOX11 (SRY-box transcription factor 11)
- SOX4 (SRY-box transcription factor 4)
- SP8 (Sp8 transcription factor)
- SP9 (Sp9 transcription factor)
- STMN2 (stathmin 2)
- SYNPR (synaptoporin)
- SYT1 (synaptotagmin 1)
- TCF4 (transcription factor 4)
- TMEM123 (transmembrane protein 123)
- TMEM161B-DT (TMEM161B divergent transcript)
- ZEB2 (zinc finger E-box binding homeobox 2)

Markers, PMID 31619793 (39):
- ACTB (actin beta)
- ACTG1 (actin gamma 1)
- ARX (aristaless related homeobox)
- ASCL1 (achaete-scute family bHLH transcription factor 1)
- BTG1 (BTG anti-proliferation factor 1)
- CCND2 (cyclin D2)
- CDK6 (cyclin dependent kinase 6)
- CKB (creatine kinase B)
- DCX (doublecortin)
- DDX5 (DEAD-box helicase 5)
- DLL1 (delta like canonical Notch ligand 1)
- DLL3 (delta like canonical Notch ligand 3)
- DLX1 (distal-less homeobox 1)
- DLX2 (distal-less homeobox 2)
- DLX5 (distal-less homeobox 5)
- DLX6 (distal-less homeobox 6)
- DLX6-AS1 (DLX6 antisense RNA 1)
- DYNC1I2 (dynein cytoplasmic 1 intermediate chain 2)
- ELAVL4 (ELAV like RNA binding protein 4)
- GAD2 (glutamate decarboxylase 2)
- GSX2 (GS homeobox 2)
- HES5 (hes family bHLH transcription factor 5)
- HES6 (hes family bHLH transcription factor 6)
- HNRNPA1 (heterogeneous nuclear ribonucleoprotein A1)
- MIR9-1HG (MIR9-1 host gene)
- MPPED2 (metallophosphoesterase domain containing 2)
- PCBP4 (poly(rC) binding protein 4)
- PFN2 (profilin 2)
- RASD1 (ras related dexamethasone induced 1)
- RBP1 (retinol binding protein 1)
- RGS16 (regulator of G protein signaling 16)
- RND3 (Rho family GTPase 3)
- RPS11 (ribosomal protein S11)
- SMOC1 (SPARC related modular calcium binding 1)
- SOX4 (SRY-box transcription factor 4)
- SP9 (Sp9 transcription factor)
- TMSB4X (thymosin beta 4 X-linked)
- TOX3 (TOX high mobility group box family member 3)
- ZEB2 (zinc finger E-box binding homeobox 2)

Markers, PMID 31739796 (1):
- SOX2 (SRY-box transcription factor 2)

Markers, PMID 31739796 (1):
DCX

Markers, PMID 31739796 (1):
- beta-tubulin

Markers, PMID 31739796 (1):
SOX2

Markers, PMID 31739796 (1):
DCX

Markers, PMID 31739796 (1):
- beta-tubulin

Markers, PMID 31968264 (1):
LTMR

Markers, PMID 31968264 (1):
LTMR

Markers, PMID 31968264 (1):
- LTMR

Markers, PMID 31968264 (1):
LTMR

Markers, PMID 32049002 (1):
TBR1

Markers, PMID 32049002 (3):
- DCX (doublecortin)
- GAP43 (growth associated protein 43)
- STMN2 (stathmin 2)

Markers, PMID 32051547 (8):
- MAP2 (microtubule associated protein 2)
- DCX (doublecortin)
- RALGAPA1 (Ral GTPase activating protein catalytic subunit alpha 1)
- RCVRN (recoverin)
- GNGT1 (G protein subunit gamma transducin 1)
- NRL (neural retina leucine zipper)
- GBN3
- CRX (cone-rod homeobox)

Markers, PMID 32066986 (2):
GAP43, TUJ1

Markers, PMID 32066986 (1):
- TUJ1

Markers, PMID 32070434 (31):
- AHI1 (Abelson helper integration site 1)
- ATP1B1 (ATPase Na+/K+ transporting subunit beta 1)
- BASP1 (brain abundant membrane attached signal protein 1)
- BCYRN1 (brain cytoplasmic RNA 1)
- BEX1 (brain expressed X-linked 1)
- BEX3 (brain expressed X-linked 3)
- CALM1 (calmodulin 1)
- CCK (cholecystokinin)
- CHN1 (chimerin 1)
- GNAS (GNAS complex locus)
- GPM6A (glycoprotein M6A)
- LINC00632 (long independently transcribed non-coding RNA 632)
- MAP1B (microtubule associated protein 1B)
- MAPK10 (mitogen-activated protein kinase 10)
- MEF2C (myocyte enhancer factor 2C)
- MEG3 (maternally expressed 3)
- MIAT (myocardial infarction associated transcript)
- NRGN (neurogranin)
- PCSK1N (proprotein convertase subtilisin/kexin type 1 inhibitor)
- PPP3CA (protein phosphatase 3 catalytic subunit alpha)
- RTN1 (reticulon 1)
- SNAP25 (synaptosome associated protein 25)
- SNHG14 (small nucleolar RNA host gene 14)
- STMN2 (stathmin 2)
- SYP (synaptophysin)
- SYT1 (synaptotagmin 1)
- THY1 (Thy-1 cell surface antigen)
- UCHL1 (ubiquitin C-terminal hydrolase L1)
- VAMP2 (vesicle associated membrane protein 2)
- VSNL1 (visinin like 1)
- YWHAH (tyrosine 3-monooxygenase/tryptophan 5-monooxygenase activation protein eta)

Markers, PMID 32070434 (31):
SYT1, RTN1, MAP1B, SYP, BASP1, THY1, ATP1B1, BCYRN1, GPM6A, MEF2C, CCK, VAMP2, LINC00632, GNAS, BEX1, MEG3, CALM1, UCHL1, SNAP25, NRGN, YWHAH, VSNL1, SNHG14, MAPK10, BEX3,
PCSK1N, STMN2, MIAT, AHI1, CHN1, PPP3CA

Markers, PMID 32976764 (1):
- SMI32

Markers, PMID 32976764 (5):
CRABP1, FOXG1, GRIA2, MAP2, ZFHX3

Markers, PMID 32557945 (2):
NES SOX1

Markers, PMID 32679030 (2):
- GFAP (glial fibrillary acidic protein)
- VIM (vimentin)

Markers, PMID 32961131 (6):
GMNN, PAX6, IGFBPL1, NEUROD1, TOP2A, NEUROD2

Markers, PMID 32976764 (1):
SOX2

Markers, PMID 32976764 (1):
SOX2

Markers, PMID 31978324 (2):
- SOX2 (SRY-box transcription factor 2)
- VIM (vimentin)

Markers, PMID 32415072 (4):
- SYT1 (synaptotagmin 1)
- STMN2 (stathmin 2)
- NCAM1 (neural cell adhesion molecule 1)
- DCX (doublecortin)

Markers, PMID 31168097 (2):
- MAP2 (microtubule associated protein 2)
- FOXG1 (forkhead box G1)

Markers, PMID 31978324 (2):
MAPT, DCX

Markers, PMID 32424074 (34):
ACTN1, ADORA2A, ANO3, ARPP19, ARPP21, CA12, CALB1, CBLN1, CHGB, CPLX2, DRD2, GABRA6, GAD1, GAD2, GPR6, HPCA, LMO7, MBP, PCDH8, PCP4, PENK, PKIB, PTPN5, RBFOX3, RELN,
RTN1, SATB2, SLC17A7, SLC32A1, SYT1, SYT4, TAC1, TIAM1, VSNL1

Markers, PMID 32961143 (3):
TUBB3 SNAP25 MAP2

Markers, PMID 32526163 (5):
- STMN2 (stathmin 2)
- SLC32A1 (solute carrier family 32 member 1)
- GAD1 (glutamate decarboxylase 1)
- GAP43 (growth associated protein 43)
- DCX (doublecortin)

Markers, PMID 32976764 (1):
DCX

Markers, PMID 32142123 (3):
- SATB2 (SATB homeobox 2)
- CAMK2A (calcium/calmodulin dependent protein kinase II alpha)
- SLC17A7 (solute carrier family 17 member 7)

Markers, PMID 32142123 (2):
GAD1, GAD2

Markers, PMID 32303588 (1):
DLX1

Markers, PMID 32303588 (1):
DCX

Markers, PMID 32424074 (19):
- ARPP21 (cAMP regulated phosphoprotein 21)
- BAIAP2 (BAR/IMD domain containing adaptor protein 2)
- CHN1 (chimerin 1)
- ENC1 (ectodermal-neural cortex 1)
- FBXW7 (F-box and WD repeat domain containing 7)
- LMO7 (LIM domain 7)
- MBP (myelin basic protein)
- NECAB2 (N-terminal EF-hand calcium binding protein 2)
- NEUROD1 (neuronal differentiation 1)
- NPTX1 (neuronal pentraxin 1)
- OLFM1 (olfactomedin 1)
- PCDH8 (protocadherin 8)
- PCP4 (Purkinje cell protein 4)
- PHYHIP (phytanoyl-CoA 2-hydroxylase interacting protein)
- SATB2 (SATB homeobox 2)
- SLC117A7
- SLC17A7 (solute carrier family 17 member 7)
- SYT7 (synaptotagmin 7)
- TIAM1 (TIAM Rac1 associated GEF 1)

Markers, PMID 32424074 (36):
- TAC1 (tachykinin precursor 1)
- GAD2 (glutamate decarboxylase 2)
- KCNMA1 (potassium calcium-activated channel subfamily M alpha 1)
- ARL4C (ARF like GTPase 4C)
- PDGFRA (platelet derived growth factor receptor alpha)
- SLC17A7 (solute carrier family 17 member 7)
- PCDH8 (protocadherin 8)
- PCP4 (Purkinje cell protein 4)
- NECAB2 (N-terminal EF-hand calcium binding protein 2)
- ELAVL2 (ELAV like RNA binding protein 2)
- SLC117A7
- CXCL14 (C-X-C motif chemokine ligand 14)
- CCK (cholecystokinin)
- GNAS (GNAS complex locus)
- PENK (proenkephalin)
- HOMER3 (homer scaffold protein 3)
- SNTG1 (syntrophin gamma 1)
- MBP (myelin basic protein)
- RELN (reelin)
- TIAM1 (TIAM Rac1 associated GEF 1)
- SLC32A1 (solute carrier family 32 member 1)
- CALB2 (calbindin 2)
- CALB1 (calbindin 1)
- TAC3 (tachykinin precursor 3)
- ZNF385D (zinc finger protein 385D)
- VCAN (versican)
- DNER (delta/notch like EGF repeat containing)
- NPY (neuropeptide Y)
- GAD1 (glutamate decarboxylase 1)
- CENPS-CORT (CENPS-CORT readthrough)
- LMO7 (LIM domain 7)
- GRIA3 (glutamate ionotropic receptor AMPA type subunit 3)
- CRABP1 (cellular retinoic acid binding protein 1)
- PVALB (parvalbumin)
- SST (somatostatin)
- SLC6A1 (solute carrier family 6 member 1)

Markers, PMID 32424074 (5):
ADORA2A, DRD2, PCDH8, PENK, TAC1

Markers, PMID 32051547 (4):
GLI3, PAX6, SOX2, TOP2A

Markers, PMID 32557945 (4):
- DLX2 (distal-less homeobox 2)
- HOXB4 (homeobox B4)
- NEUROD2 (neuronal differentiation 2)
- POU4F2 (POU class 4 homeobox 2)

Markers, PMID 32632204 (5):
DCX NEUROD2 NEUROD6 RELN STMN2

Markers, PMID 32679030 (2):
NEUROD6, NEUROD2

Markers, PMID 32679030 (2):
DLX2, GAD2

Markers, PMID 32702314 (5):
- DLGAP1 (DLG associated protein 1)
- PPFIA2 (PPFI scaffold protein A2)
- GRIP1 (glutamate receptor interacting protein 1)
- PTK2B (protein tyrosine kinase 2 beta)
- KCNIP4 (potassium voltage-gated channel interacting protein 4)

Markers, PMID 32961131 (4):
IGFBPL1, NEUROD2, NUEROD1, RBFOX1

Markers, PMID 32961131 (4):
GAD1, DLX5, LHX6, DLX2

Markers, PMID 32961143 (4):
SLIT3, LMO1, SLIT2, MNX1

Markers, PMID 32976764 (6):
NEUROD4, FOXG1, GRIA2, NEUROD2, LHX2, MAP2

Markers, PMID 32976764 (1):
SLC17A7

Markers, PMID 32976764 (1):
TUJ1

Markers, PMID 32976764 (4):
- DLX5 (distal-less homeobox 5)
- FOXG1 (forkhead box G1)
- GAD2 (glutamate decarboxylase 2)
- MAP2 (microtubule associated protein 2)

Markers, PMID 32976764 (2):
DLX5 GABA

Markers, PMID 32976764 (1):
RBFOX3

Markers, PMID 32989152 (3):
- LDB2 (LIM domain binding 2)
- CAMK2A (calcium/calmodulin dependent protein kinase II alpha)
- CBLN2 (cerebellin 2 precursor)

Markers, PMID 32989152 (3):
- GAD1 (glutamate decarboxylase 1)
- LHFPL3 (LHFPL tetraspan subfamily member 3)
- PCDH15 (protocadherin related 15)

Markers, PMID 33298176 (4):
GRIK2, GRIA1, RBFOX1, GRIN2B

Cell type: Neural cells, Brain
Subtypes: Cortical layer 1; Cortical neuronal pre-plate; Da neuron; Mature motor neuron; Excitatory neurons; Inhibitory neurons; Cortical neurons; Interneurons; Neurons; Layer v cortical neurons; Motor neuronal cell; Early neural progenitors; Cortical neuron; Early pan-neuronal; NRGN-expressing neurons; Pyram
Papers: Electrophysiological Maturation of Cerebral Organoids Correlates with Dynamic Morphological and Cellular Development | Single cell transcriptomics identifies stem cell-derived graft composition in a model of Parkinson's disease | Deconstructing Stepwise Fate Conversion of Human Fibroblasts to Neurons by MicroRNAs | Organoid single-cell genomic atlas uncoversHuman-specific features of brain development | Fusion of Regionally Specified hPSC-Derived Organoids Models Human Brain Development and Interneuron Migration
